negative regulation of activation-induced cell death of T cells
Sus scrofa, Gene Ontology annotations

Any process that stops, prevents, or reduces the frequency, rate or extent of activation-induced cell death of T cells.

Identifier: GO:0070236
Synonyms: down regulation of activation-induced cell death of T cells; down-regulation of activation-induced cell death of T cells; downregulation of activation-induced cell death of T cells; negative regulation of activation-induced cell death of T lymphocytes; negative regulation of activation-induced cell death of T-cells; negative regulation of activation-induced cell death of T-lymphocytes
Parent terms: is a negative regulation of immune system process; is a negative regulation of T cell apoptotic process; is a regulation of activation-induced cell death of T cells
Regulates: negatively regulates activation-induced cell death of T cells
Aspect: biological process
Evidence codes: IBA biological aspect of ancestor

Genes annotated directly (1):
- TSC22D3 (TSC22 domain family member 3): involved in, IBA
